# mosaic variegated aneuploidy syndrome 1

Organism: Rattus norvegicus
Source: Rat Genome Database disease ontology annotations
Evidence codes: ISO sequence orthology; ISS sequence or structural similarity

A mosaic variegated aneuploidy syndrome that is characterized by slow growth before and after birth, shorter than average height, unusually small head size, and an increased risk of developing cancer in childhood, and that has material basis in homozygous or compound heterozygous mutation in the BUB1B gene on chromosome 15q15.

Genes annotated directly (2):
- Bub1b (BUB1 mitotic checkpoint serine/threonine kinase B): ISO from OMIM; ISO from ClinVar PMID:15475955; ISS from MouseDO
- Mad1l1 (mitotic arrest deficient 1 like 1): ISO from ClinVar PMID:25741868

Identifier: DOID:0080141
Synonyms: chromosomal mosaicism due to mitotic instability; instability mitotic non disjunction syndrome; MVA1; MVA syndrome
Parent terms: is a autosomal recessive disease; is a mosaic variegated aneuploidy syndrome
